altered
Homo sapiens, Harmonizome dataset GeneRIF Biological Term Annotations

Set type: biological term
Association: gene-biological term associations from literature-supported statements describing functions of genes
Measurement: association by literature curation

Genes (1431):
PARK7, AVP, GATA6, BAD, SERPINA6, F8, PNP, SLC16A2, MAPK14, OAZ2, LGALS3, HSPA1A, TIMP3, CYP1A1, GABBR1, MYCL, IL25, NR4A3, ELOVL4, SLC25A4, THRA, MMP1, SLC1A3, CRLF1, PSENEN,
TAAR6, TGM2, FAM3C, SMAD2, FOXO3, EDNRB, TAC1, MMP14, PROCR, ADAMTS5, PDGFRA, DGAT1, SCNN1B, MAP3K14, MIR499A, GAN, SENP5, HEPH, TBC1D15, CNDP1, SEPTIN4, ATM, MIR22, MYOC, LIG3,
CXCR5, SV2A, CLDN1, AMBP, SULF1, C19orf33, PTH, DCC, GPER1, ELOVL5, CREBBP, LINGO1, APC, FN3KRP, CYP2C9, SOS1, COL1A2, FADS2, FHIT, ITGA2, ADM, TEK, BCHE, DPP4, B4GALT7,
SEPTIN11, TP53, UGDH, GBX2, GABRG2, SLC12A2, PER1, BDNF, SLC6A2, HBA2, XPNPEP2, NTS, CRTC2, NCOA2, SLC4A1, HYAL1, MIR200C, GRIA2, NOS1, CDKN1A, IL1RAPL1, AUTS2, CAMK2G, ENG, MYO5B,
DNAJA3, IL17RD, ARHGAP1, VDR, PPP1R1B, ADH1C, MIR27B, FABP1, CD244, PCSK9, CCR5, MAP2K6, POGLUT1, YBX1, BCL2L1, DDR2, JAK2, ROCK1, PIN1, GRIN2B, HDAC10, CDH1, GHRL, CXCR3, TACSTD2,
FA2H, TRIB3, NRXN1, PGR, TFF2, MKI67, RHOA, SORL1, MIR145, TFF1, SDC3, ATP7B, GRK5, IRF1, MTOR, ILF3, EPHB6, PROX1, ARSB, MIR7-1, KLRB1, SIM1, ITGA3, FGFR2, FOS,
NRP1, HOXA13, GLI1, LINC00474, MYD88, EPHA2, MECP2, AGTR2, PPARG, DUOX2, RUNX1, ATP6AP2, MYO9A, TBCB, FAF2, HSPA8, GCNT1, LEP, GATA1, TBCC, INPP5D, SDC4, PER3, FUT1, IL2RG,
HBEGF, GSTP1, ZNF350, AURKB, MTMR1, BMP2, IL15, HBB, FMR1, G6PD, PDYN, GPBAR1, BUB3, EZH2, NDST1, DRD2, HNF1A, TARDBP, CHGB, FGF2, PIK3C2B, SAA1, IGF2, FYN, LEPR,
CSF3R, PMP22, ADORA2A, PLAT, CR2, VPS39, MS4A6A, RICTOR, SMAD5, CRYAA, TWIST1, GCM1, CADM1, DAZ1, APAF1, MTNR1A, CASP3, HIF1A, CLDN4, XPA, SOX3, CRISP2, MAPK8, SORT1, UTRN,
CTNND1, PAX5, OCLN, UPB1, EGFR, SERPINE1, PTTG1, PON1, ARL8B, IL21R, C5AR1, SMC2, CHEK1, CCHCR1, NPY, RBM6, MYBL2, NAT2, TERF1, GALT, UNG, LRP1B, ERVW-1, SOD2, UBC,
CNR2, SLU7, PPARD, BEX2, ARRB2, RPS19, PRDX2, LEPQTL1, CTBP1, ID2, FOXP3, TGFBR2, SFTPB, VAMP7, IL3RA, KCNA1, ZAP70, STK11, PRKN, MPL, MIR146A, TFF3, PROK1, NOS2, PLK1,
MAPT, ATF2, ATP13A2, COMT, PDCD1, CTNNB1, ANKRD2, CRH, FLT3LG, DGCR8, MTAP, SLCO5A1, NIPA2, APLN, GYPC, KHSRP, ABCG2, YY1, XPO1, MIR195, TADA3, KIR2DL3, AHR, FBN2, KAT2B,
KLK3, BOLL, EGR3, GRM3, MAP2K4, CDKN2A, HOXA5, COL17A1, INSL3, KLF4, CXCL8, PLAU, DMPK, SEC61B, MVP, HTR1A, FANCM, RHD, MSTN, ATXN2, MMP2, MAFA, SREK1, CRYBA1, MIR93,
NEB, SMYD2, UHRF1, PARP1, SPINT1, CD3G, FTO, TJP2, XDH, PTF1A, MAPK1, LMX1B, IRAK4, EIF3A, FXN, FLG, SV2B, USP22, TIMP1, SLC22A11, CLDN11, PRKCQ, MERTK, BNIP3, FBN1,
APOB, FLT3, SFRP1, SREBF1, POT1, CACNA1A, ITK, UMOD, DUOX1, TNFRSF11B, POMC, HSPA4, DCX, TAC3, KLF5, DCD, SLC18A2, SOX9, CHRNA5, RAPGEF3, PRKCD, BTG1, LAMP2, GRK3, NPPC,
NLK, MYCN, SLC29A1, HAMP, ECE1, PDCD4, ITGB3, ITGB1BP2, ERAP2, IER3, PRKCZ, MIR106B, ABCC4, NTNG1, TAP1, CAPN2, ENPP1, PMCH, KCNA4, SLC1A2, ARNT, RNF2, HSD17B8, CCNB1, CXCL13,
FGA, ATP7A, BUB1B, ADCYAP1R1, SDC2, IFNG, ABL1, ITLN1, AMIGO2, KRT10, GP1BA, IL13RA2, ABCC8, MOCS3, CDKN1B, PRDX1, SIM2, SMARCB1, SHH, CD46, ID3, VEGFA, TLR5, BCL9, SFTPA1,
APOD, CALM1, PLCG2, TIMP2, APOA2, NME1, CNSN, TBC1D3, PCLO, HNRNPH2, FST, BAG1, MC1R, CD69, PRINS, H2AZ1, ACE, DMD, SLAMF7, BCL2L11, CD3E, IL6ST, TIA1, EPM2A, ANXA2,
CDH2, PTPRC, HSD17B2, TP73, ADA, NRG1, IFI6, CTSK, CDX2, MT2A, GRIK1, ABCC3, SDC1, PARD3, RYR1, GRM1, CRP, BMP4, AICDA, AFM, WWOX, USP2, RAB7A, LMNA, G0S2,
LIMD1, PIK3CG, CALHM1, NEO1, ACSL4, STAT6, COL7A1, RARB, CEACAM1, CYP11B1, HMGCR, NRGN, FOXQ1, CA2, NR4A2, PRNP, CXADR, PEBP1, IL18, NFASC, PSCA, SLC1A5, HMGB2, ABCC2, SLC16A1,
ADIPOR2, CNR1, CD177, IL6R, TGIF1, ACLY, CD19, ADAM17, PTH1R, VASH1, TLR1, CXCL12, RAB9A, PTPN6, DACH1, FGFR3, CCNE1, ADH1B, CHGA, FKBP5, MEF2C, FCN3, RRM1, FADS1, KDR,
MIR200A, ASAP1, MC4R, GJA1, PER2, DHCR24, MIR126, DROSHA, MIR155, EPAS1, PTPN11, KCNA5, PLCB1, F3, HMOX1, ATP1A2, MSH2, BIRC3, CTRL, RHBDF2, FAS, SCN9A, CXCR4, TNFSF13B, ERBB4,
IGFBP1, CLDN2, LRRK2, JPH2, TNF, ZEB1, S100B, APOBEC3A, FCN2, PINK1, MED12, CD40LG, CHAF1A, TLR2, TERF2, MYL4, RGS2, MARVELD2, SLCO1B3, ARHGDIB, MMP9, MYCBP, MT-ND4, RALGDS, RNF5,
TAGLN3, FGF5, MAP2K3, CYP3A5, ZPBP, MAGEE1, HAVCR2, LEF1, TRPV1, F11, MTHFR, CIDEB, MIR665, SIRT6, VASH2, A2M, APOA4, CDK5, TLR3, HSPA5, TACC1, AFF1, OPRD1, OSGIN1, IGF2-AS,
ZNF804A, MIR1-2, TXN2, SOCS3, RHEB, KMT2A, AMD1, BECN1, PLA2G10, LAMB1, SHANK2, BRCA2, PLIN2, MS4A2, FSHB, SOD1, NONO, HLA-C, ADAMTS1, TCF4, IDO1, SULT1A1, DRD1, PARD6A, IL10,
PSEN1, TRPM7, TGFB3, CYP1B1, TACR1, NFKBIA, CPE, CDK4, ZBTB16, NGF, GADD45A, YWHAQ, CAMK2B, PPARGC1A, TNNI3, AREG, MIR21, CD14, SCNN1A, SLC38A1, IGFBP2, CXCL10, ENTPD1, NFAT5, CIB2,
CYP2B6, MBL2, DNMT1, ADAR, FOXD4, MIR125B1, MIR17, FNDC5, REST, GDF15, AGT, CCL5, CAPN1, TERT, MME, SNCA, CYP17A1, RXRA, ADRB2, STAT5B, APOBEC3G, LRRFIP1, GAD2, VWF, DHDH,
DOK2, AVPR2, LILRB2, DDR1, NDC80, APLP2, NT5C3A, PSEN2, UBIAD1, DDAH2, CDC73, TIRAP, AMH, ANXA1, GALE, CRISPLD2, RHCE, NOD2, ADAM9, ERBB3, IMPDH1, STAT1, SLC19A3, APOE, MYO9B,
GPX4, TLR4, IGFBP3, MUC6, DNMT3B, PUF60, LRP2, PRDM1, LPA, THPO, AKT1, PHB1, KLF6, SOX18, DNMT3A, TLR9, SLC6A4, MLH1, PLAG1, NEDD4L, FTL, CYB5R3, IDE, HAS1, GABRR1,
F13A1, TKTL1, CALCRL, AHSG, DLX5, ELAVL1, LARP4, PXN, P2RX7, INF2, FGF17, MESP1, PPP2R5C, POLG2, MIR214, HRH2, SOCS1, EGF, DLG3, GAD1, LHB, H19, LIF, OXT, KCNJ11,
CFTR, BAX, CBX4, APOA5, SMAD3, NOTCH1, HSPB1, CD3D, PIGK, VEGFC, OPA1, GRN, FZD2, CSH1, ADORA2B, KIR3DL2, SGCE, NR1H2, IL7R, SLC26A9, PRL, HNRNPH1, CCNA2, ARL6, TNFAIP3,
EFEMP2, BRAF, LY96, PHLPP1, PANK2, THBS1, KRT18, AKAP13, CEP290, DNAJB1, PAX6, IL2, MIR1-1, ADIPOR1, COL2A1, CLIC4, FCGR2B, BCL6, NTNG2, ZEB2, HNRNPA1, DNM3, CAV1, MIR1827, MPG,
FASLG, TAP2, MTTP, IRS4, DOT1L, FSTL3, H3C14, ITPR1, HFE, EIF5A, OPRM1, CEBPB, PLAAT4, IRS2, KRT7, VEGFD, ADRA1A, PHLDA3, RBFOX2, GRM5, BMP1, TF, PTEN, TRPM2, FBLN5,
GRM6, KLRK1, CNBP, OPTN, ZNF652, DCN, NRAS, HSD17B4, AVPR1A, CYP1A2, CLCN5, BMAL1, AS3MT, CDH5, LTA4H, FLT1, TTR, GRK1, APOA1, RHOU, RPTOR, ING1, CETP, MMP8, MIR10A,
MAOA, RETN, SLC47A1, MIR296, CD1D, PROM1, DNAJC19, OGG1, IVL, CD44, IGFBP5, PGF, ENTPD5, DAB2, TNFSF10, ITGAL, SRF, GLUD1, MPDZ, SEPTIN9, PPP1CA, CDKN2B, ATP2A2, SLC6A3, FCER1G,
SPP1, FGG, DISC1, PKD1, LRP5, DSC2, IL1B, WNT5A, FSHR, WNT3A, RPGR, ACTG1, MIR181B1, MITF, KRT19, PAX3, CHRNE, SF3B1, LCLAT1, TRB, SORBS1, BAG4, TCL1A, CD163, SMAD4,
NF1, FOXO4, NKPD1, MTNR1B, TTN, NOTCH3, KIT, LIPE, MIR485, PTK2, ATP2B1, FHL2, ETS2, HDAC1, CRY2, CNP, MDM2, MIR449A, SFTPC, IGF1, RAF1, PALB2, ERAP1, HR, SELENOW,
CXCR1, NTRK2, SMAD1, TSPAN32, IDH2, FXR1, SMC1A, NOX4, MGMT, STAT3, NTF3, WNT1, DNM1L, MIR101-1, SRSF6, EMD, SLC19A1, CHRNB4, GABRE, TNFRSF1B, AIFM1, SCN5A, ADARB1, BTRC, E2F1,
GCG, HCN4, MIF, IL17A, NHERF1, TP63, FANCA, PTK2B, SLC2A1, SP1, BCL2, CYP19A1, IRF5, FOXL2, CACNA1S, TRPV6, ABCA1, ATXN1, HTR2C, SLC1A1, CD207, FCGR3A, MIR31, EGR1, SOX2,
KITLG, MUC2, NET1, CHRM1, GCLC, ACHE, SLC20A1, GRK2, CYP2C8, WDR36, KAT6A, CLCN2, PDIA2, IGFBP4, SIRT1, IL31, MMEL1, SELE, GNA12, SP3, PAX4, RB1, TPP1, GRIA3, PIWIL4,
LYN, GJA5, ATRX, APP, KCNV2, NKX2-1, TRPV4, SLC25A5P8, VDAC1, PLCG1, PDE4B, TXNIP, CNTNAP2, TBXAS1, PRTN3, RGS4, IDS, RECQL5, AGTR1, IL13, RARG, DCTN2, ARL11, NR4A1, MTA1,
SYNGAP1, THBD, NCOR1, IGF2R, NCAM1, HAS2, SCD, SLC39A14, PRDX6, GP6, SWAP70, TNFSF12, LBR, TPMT, SCUBE2, HOXA9, MBNL1, DYRK1A, XBP1, HOXA10, GH1, DPAGT1, SLC22A3, PCSK7, CASP12,
SLC25A43, INSR, NOTCH2, CD37, PSAT1, TFRC, MMP7, PYY, GAS6, FGF19, PTGS2, PELP1, CCL2, DPP6, C1QTNF12, PDLIM5, CYSLTR2, COL3A1, NFKB1, KRT14, SLCO1B1, ATXN3, HCFC1, CHRNA7, AHRR,
BEST1, NUCLEOLIN, MUC4, ZFP36, IREB2, KLRC2, MIR96, CYP11B2, STAT5A, F11R, CHRM3, FKBP1B, MTDH, GHR, TGFBR1, MET, OAZ1, MT1A, SUZ12, MAPK10, AHCYL1, TPI1, SLC22A2, KCNQ1, DBH,
ATG16L1, IL2RA, RBFOX3, NECTIN1, NFIC, ESR1, CDKN2AIP, FN3K, MTR, IGF1R, NR1H3, CASR, PBX1, IL6, ITGB5, ICAM1, AMELX, TBC1D3F, MIR451A, KCNJ6, NCR1, BMPR1A, ATN1, SCRIB, MIR128-1,
GAST, NOS3, ERO1A, BMI1, FUS, CTSW, STOML2, SKI, NOD1, DLG4, FOLR1, GRIN2C, CTNNBIP1, HOXA11, SIX1, PRKAR1A, MIR205, FCER1A, ADAM12, DHODH, ABAT, RYR2, ANK3, CLU, MC2R,
BRMS1, NR3C1, KISS1, MIR149, HLA-G, EDN1, CTSD, SIRT3, RHOH, SCNN1G, FAAH, NLRP1, DICER1, JUN, GABRA2, SV2C, GNAS, GATA3, GSK3A, KLK6, TPH2, ATXN1L, CCK, HTR2A, CST3,
MDGA1, IL1A, MASP2, IL4, CACNA1C, MIR221, INHBA, GABARAP, ADIPOQ, KIR2DS4, ATP1B2, CD6, MIR192, LGI1, TIMP4, DEFA5, NAMPT, MAD2L1BP, BRCA1, KLF1, MIR494, MIR185, FLNA, SEM1, FADD,
CPLX1, IFNGR1, NPM1, TWIST2, TLX3, RELN, ATP2A1, MIR200B, AURKA, MAP1LC3A, ITGAM, HNF1B, KRT13, PNPLA2, GJC2, DYSF, SAT1, GABRB2, MUC1, CXCR2, KLF9, ATF6, HSP90AA1, CCND1, GALNT2,
PLA2G7, CP, CASQ2, GSTO1, PTPN22, DAZL, ALDH2, CLDN7, RAB6C, PLAGL1, TYK2, CPLX2, NOS1AP, UPF1, SGCA, CHD1, MMP3, ESR2, GCH1, MAS1, CRYAB, MIR497, NPPA, GSTM1, EMX2,
RTKN, IGFALS, ITGB1, ERCC2, CBS, SLC2A4, KCNH2, GSK3B, ANKRD1, GJB1, KLK1, MYH9, POLH, TGFB2, MEST, ITSN1, PRMT1, IL1RN, POSTN, KRAS, ACACB, DTNBP1, SLC7A1, ADAM15, MNX1,
IGFBP7, PLAUR, ABCA2, ANGPT2, DSP, HSD11B1, KIRREL1, HTT, NR1I2, LAMC2, MAP1B, BIRC5, PPARA, GRIN1, CES1, ETNPPL, MIR124-1, HSD11B2, PNPLA6, INHA, TBX20, NHLRC1, MEN1, PRKAR2A, RRM2B,
TOR1A, MMAB, INS, AQP3, SIRT2, ABCG1, NGFR, TCF7L2, DAG1, SERPINA12, CALR, MST1R, CYP2C19, RAD50, AR, NUAK2, IGHE, TNPO3, HRAS, ERBB2, UGT1A10, ABCB1, PRM2, ELN, CD40,
NUCB2, CDC42, CD55, FBLN1, SRC, NAA50, CHDH, SLC16A5, PRLR, PRKAG2, CD180, HBP1, TPH1, HTR3B, CD59, FCGRT, SULT1E1, MAP2K7, TNFRSF1A, ARR3, DLC1, GPC1, PRMT5, F2, BCAT2,
HPX, SYTL1, GRIN2A, GABRB3, ETFA, CD247, GATA4, NCOR2, C1QA, LDLR, WT1, HCRT, GLIS3, SEPTIN6, KLF2, GRIK2, GRIA1, SKP2, ARG2, CIP2A, TYMP, ATOH1, PIK3CB, IDH1, HMGB1,
CLOCK, OXTR, APOC3, DCXR, VCAN, GRK6, CYB5A, SLC38A2, PAK1, PTX3, RELA, UGT1A1, FGFR1, SMARCA4, CTCF, MAP2, SIGLEC9, NRP2, ALOX15, GABRB1, CYP3A4, RND3, VIPR2, MIR107, RAB11A,
POMP, GABRA1, TNFRSF10B, ETV6, CNGA3, MAPK3, BUB1, IGFBP6, MMACHC, ZSCAN10, ABCC1, DUSP7, APEX1, MYC, TJP1, TGFB1, WRN, NFE2L2, SLC6A1, DRD4, CYBA, ZMAT3, DMP1, NF2, PECAM1,
LAMA1, SOD3, TNFRSF8, IL1R1, IL33, BACE1
